# forelimb digit 4 metacarpus pre-cartilage condensation

Organism: Mus musculus
Source: Alliance of Genome Resources curated wild-type expression
Aspect: anatomical structure

Genes expressed here (2):
- Sox9 (SRY (sex determining region Y)-box 9): (TS21, RNA in situ) PMID:20034107
- Stc1 (stanniocalcin 1): (TS21, RNA in situ) PMID:11691643

Identifier: EMAPA:17720
Parent terms: is a metacarpus pre-cartilage condensation; part of forelimb digit 4 mesenchyme
